# hsa-miR-4757-3p

Organism: Homo sapiens
Source: Enrichr library TargetScan microRNA 2017
Set type: predicted targets of a microRNA
Resource: http://www.targetscan.org/

Genes (397):
SMIM8, RUBCN, PCDHA1, TBC1D2B, SOX12, SNTB2, SPRED1, SH2D5, PDCL, PAIP2B, APBA2, ELOVL5, NLRP5, ZNF763, SBSPON, TAOK1, CTC1, TET2, ZNF816-ZNF321P, PCDHA4, PCDHA11, CRTC3, PYY, MAPK1, SLC9A2,
MXD4, SBF2, ZFHX4, ACTR2, PRKAA2, TLN2, DFFB, CCNA1, MRM3, PCDHA2, GTF2H5, PNPT1, CSMD1, INPP5D, DTNA, PCDH17, DUXA, PIP4K2B, PDE4DIP, ZNF611, ARHGAP26, RBM28, PAPOLG, AGO2, BLOC1S6,
H2BC1, KCTD21, AIPL1, SHISA7, SLC37A3, GOLGA3, RBMS2, BCLAF3, RETREG1, ARSJ, CUL2, MYOZ2, HAO1, HLA-DPB1, XG, SPTBN1, LRP11, NAGPA, PCDHA12, APBA1, SPIRE1, WWC2, WNT5A, MTFR1L, KCTD20,
ANXA5, KIAA1549, TMEM248, JRK, PCDHAC2, TENM4, ALG10B, LRRC55, ST8SIA2, PCDH19, SMAD7, FPGT, ADRA1D, VAPA, NLGN4X, PLEKHA8, DNMT3B, CBL, KLF12, ZC3H13, EARS2, ILF3, NSUN4, WDR36, CDYL,
XPNPEP3, TIGIT, PABPC1L2A, AKT1, ZNF503, ZNF235, ZKSCAN8, KSR2, POFUT1, ZNF28, EIF5AL1, CCDC71L, SDK1, SPTB, ARL10, LMO3, GPR45, PMP2, AASS, PCDHA5, NAP1L5, CNTD1, ARMS2, NUSAP1, ATCAY,
CAPRIN1, CSF2RB, SATB2, TP63, GTPBP10, CCM2, PLEKHB1, VEZF1, SNX30, ASCC1, NAPG, COL9A1, RPL31, CD200, FRMPD4, IFNA1, LENG8, MPZ, CSNK1G2, SHB, ATP2A2, PTGDR2, DNAJC1, TRAF6, AMOTL2,
STRN, PLXNA2, CIAO1, CD44, NBEA, ZNF84, LUC7L2, SFXN1, TCEAL2, MCM3, PCDHAC1, EEIG2, SYNDIG1, ZNF431, GPR26, ZNF816, SCN3A, PCDHA9, GNAL, ZNF425, SDC3, NUP35, RASD2, PTX3, ZNF519,
OR9Q1, BBS7, PCDHA3, SPSB3, CTBP2, CHL1, PCDHA13, PRMT2, WBP2NL, BANK1, ZKSCAN1, PNMA8B, TBX15, TPPP, MYNN, GPR158, FGA, AK2, TRIM25, DSEL, NTRK1, TK2, LAMC1, ZNF670, LRRC14,
ZNF689, GPR107, DCAF7, SERBP1, LPIN3, GINS4, MBD3, LMO4, ACTG1, ZNF562, ZNF765, IAPP, THAP6, CHSY1, PITPNM2, ZNF264, RCOR3, LINC02872, MMP16, DLGAP2, HNRNPAB, A1CF, AFF1, FAM53B, HTR3E,
FBXW8, SEPTIN3, GPER1, PCGF5, CACUL1, RAB22A, ZNF587, MED13, ARL4C, SLC25A29, LMNA, CUL3, SMC2, SIX2, NEK4, KCNJ5-AS1, CCT6A, ZFP28, PDXK, SLC30A8, TMEM170B, HYCC1, SLC7A2, TMCO5A, MYSM1,
REST, ZBTB39, ITGAL, KLHL9, ATF7, SPAST, PSD3, MTFR1, PPP3R1, ZNF813, HOOK3, RNF8, THBS2, SLCO2A1, PREX1, CCNYL1, LENG1, GJB4, MAT1A, GNPNAT1, ANKRD1, SEC11A, DEFB132, RNF144B, PITPNB,
H2BC21, ARL1, PNPLA4, PPFIA2, HMGB1, ZNF417, RPL15, FGF5, PHKA2, CLCN6, TSPYL4, LTO1, ZCCHC10, VAPB, ABLIM3, GJB6, TCF7, CHML, ORC2, HAPSTR1, FAT3, TBKBP1, SLC22A4, ANKH, FYCO1,
GON4L, OSBPL3, ZHX3, FHIP2A, SAPCD2, CAMKK2, PCDHA8, SETBP1, SNX6, SPPL3, ASAH1, ZBTB8A, XYLT1, EIF3I, DIDO1, GCLM, KIAA0825, FMR1, MMAA, RAD52, COPS7B, HHLA1, MAST4, VANGL1, NFYA,
FRMD4B, AHCY, MDGA2, PCDHA10, LMF2, CDS2, TAF5L, UBL4A, FRY, DACH1, DUSP13B, CLEC2D, EYA2, CYCS, FZD3, BEST3, MAFG, FOXN3, NUTM2G, SLC12A2, RGMB, DST, LCA5, SNX1, PRKCA,
KLHL3, USP31, PARM1, SAR1B, MCTS1, TUBGCP3, SNURF, NR2C2, SSH2, ISCA1, IKBIP, SS18, PCDHA7, ATP2A3, ERMP1, LRPAP1, BTBD9, DPYSL2, CRYBA1, HAPLN4, CREB3L2, CREG2, RORA, CTSG, TMEM123,
PCDHA6, GNA13, SMG6, CHRNA2, RIMBP2, NXPE3, P2RY14, SH3GL2, RBM15B, DGKQ, PCSK5, CCDC144NL, EZH1, NDST1, UBE2J1, DPF3, MUC20, PTPRT, GRK5, ZNF320, TSPAN5, RFLNB
